CNTD1 (Homo sapiens): relations recorded in curated interaction databases

CNTD1 interacts with NOTCH3 (BioGRID) [PMID 25356737]; PRKN (BioGRID) [PMID 35509820]; TP53 (BioGRID) [PMID 32807901].